Compound: danazol
Species: Homo sapiens
Database: DrugCentral

Targets (22):
- ADORA3 (adenosine A3 receptor): pKi 5.2; gpcr
- ADRA2A (adrenoceptor alpha 2A): pKi 5.163; gpcr
- ADRA2B (adrenoceptor alpha 2B): pKi 4.976; gpcr
- ADRA2C (adrenoceptor alpha 2C): pKi 5.462; gpcr
- ADRB3 (adrenoceptor beta 3): pKi 4.894; gpcr
- AR (androgen receptor): agonist; mechanism of action; nuclear hormone receptor
- CHRM3 (cholinergic receptor muscarinic 3): pKi 5.425; gpcr
- CYP2C9 (cytochrome P450 family 2 subfamily C member 9): pIC50 6.523; enzyme
- DRD1 (dopamine receptor D1): pKi 4.99; gpcr
- DRD3 (dopamine receptor D3): pKi 5.009; gpcr
- ESR1 (estrogen receptor 1): pKi 5.294; nuclear hormone receptor
- HTR2A (5-hydroxytryptamine receptor 2A): pKi 5.597; gpcr
- NR3C1 (nuclear receptor subfamily 3 group C member 1): pKi 5.708; nuclear hormone receptor
- OPRK1 (opioid receptor kappa 1): pKi 5.207; gpcr
- OPRM1 (opioid receptor mu 1): pKi 5.243; gpcr
- PGR (progesterone receptor): agonist; mechanism of action; nuclear hormone receptor
- SHBG (sex hormone binding globulin): pKd 8.2; secreted
- SLC6A2 (solute carrier family 6 member 2): pKi 5.248; transporter
- SLC6A3 (solute carrier family 6 member 3): pKi 5.265; transporter
- SLC6A4 (solute carrier family 6 member 4): pKi 5.087; transporter
- STS (steroid sulfatase): enzyme
- TACR2 (tachykinin receptor 2): pKi 5.053; gpcr
